Organism: Homo sapiens
Source: miEAA, NPInter mature

microRNAs (19):
hsa-miR-1207-3p, hsa-miR-1224-3p, hsa-miR-1225-3p, hsa-miR-1257, hsa-miR-125b-2-3p, hsa-miR-1260b, hsa-miR-1262, hsa-miR-1909-3p, hsa-miR-196a-3p, hsa-miR-24-2-5p, hsa-miR-298, hsa-miR-3120-3p, hsa-miR-3157-5p, hsa-miR-326, hsa-miR-330-3p, hsa-miR-509-3-5p, hsa-miR-541-3p, hsa-miR-608, hsa-miR-654-3p

microRNA set: PPP1R1B
